ZNF692 (zinc finger protein 692)
Homo sapiens, ChEA3 tissue library, lung

Content: genes co-expressed with the factor in samples of this tissue

Co-expressed genes (300):
KAT2A, CDK5RAP3, CLK2, PABPC1L, PILRB, KIFC2, CLASRP, CCNL2, YJEFN3, SGSM2, SRRT, ARFGAP1, SNRNP70, SKIC2, TOP3B, INTS11, TBC1D3L, GIGYF1, TAF1C, ILF3, INO80E, PPIL2, RHOT2, KLHL17, HIP1R,
MATCAP1, STK11IP, DDX39B, STK36, CHKB, AKAP8L, ACIN1, EWSR1, SH2B1, HSF4, AC093838.4, CDK10, TJAP1, ANO9, ACADVL, DUS1L, WDR6, TMEM259, MAPK8IP3, HDAC10, PRPF40B, CNTROB, PTOV1, CPSF7, CUL9,
PCED1A, SMPD4, ATAD3B, TYK2, GGA3, PAN2, CPT1B, USP21, DMAP1, UCKL1, ACAP3, NPEPL1, FAM193B, LZTR1, LSM14B, AP1G2, PLCG1, SYMPK, CCHCR1, TARBP1, PABPN1, WASH3P, ATG4B, LENG8, HEXD,
SUGP2, ATAT1, SFSWAP, AHSA2P, DCAF15, ULK3, CMTR1, SAFB, WASH2P, CEP131, ZMIZ2, MNMIP1, ENGASE, TRMU, ANO8, LUC7L3, RING1, RXRB, ANAPC2, TAFAZZIN, PLEKHG4, PIAS3, NECAB3, ZNF512B, CDK11A,
FBF1, MSH5-SAPCD1, CNOT3, RHPN1, SLC29A2, RBM25, STK25, AGAP6, MBD6, CREBZF, KMT2B, UBE2G2, PRPF3, MTA1, PRRC2A, DTX3, CYTH2, DDX11, TAF15, VPS52, GBA2, SH3GLB2, MCM3AP, MICALL2, PCNT,
FNBP4, CDK11B, GTF2H4, EDC4, SCNN1D, PAXBP1, MIB2, E4F1, LIG1, DIDO1, IRF3, LRRC45, SLC25A29, KRI1, FUS, UBTF, SNAPC4, ARVCF, RP11-22B23.1, HNRNPD, MAST2, SUPT7L, FAM156B, TNPO2, ATXN2L,
PNN, QARS, WASH7P, MMS19, TNK2, FASTK, RGL3, ERCC3, NOC2L, PELP1, TBX1, SF1, ARHGEF16, ZNF783, ELMO3, EME2, AKAP1, DHX16, ANKZF1, AC024937.6, MOV10, ASXL1, VARS2, ARHGAP33, B4GALNT4,
HGS, FBXL6, CXXC1, WASH6P, TELO2, ATP13A1, SS18L1, DCAF8, FAAP100, ZFTRAF1, ARHGEF19, MZF1, SRRM2, NRBP2, SRSF11, CACNB1, PPP6R2, FBRSL1, RP11-231C14.4, CEP164, TMEM94, ZNF444, RNF207, HNRNPM, CPSF1,
PASK, NPIPA1, UBQLN4, TEPSIN, CRACR2B, NPHP4, RGL2, DROSHA, MDC1, NASP, RTKN, PICK1, SUN1, CHERP, TCF3, DRC4, KLHDC4, SLC26A10P, LRCH4, LRSAM1, SAFB2, ZNF335, DVL3, TRAF4, ACAD10,
CAD, CCAR2, PLEKHG5, ABCA7, MAN2C1, INPPL1, SELENOO, SLC4A3, RP11-206L10.2, KDM5C, SMG5, PTBP1, CNKSR1, PRR36, XAB2, STAG3L5P, BAG6, TRAPPC14, PLXNB1, PODXL2, SEMA6C, KMT5C, FZR1, MLLT6, DHX38,
FHIP2B, TCERG1, PCSK4, RPRD1B, DVL1, MT-ND3, METTL3, EIF2B5, PNKP, SYNGAP1, AAAS, IZUMO4, PLA2G6, AKAP17A, ENTPD6, OSBPL7, SGSM3, TUBGCP6, ASIC3, PGGHG, PATZ1, NOXA1, TAF4, SNRNP200, FBXO41,
PPP1R16A, AGAP3, EHMT2, SETD5, DMPK, NDOR1, PRKRIP1, SRSF1, GOLGA2P7, VARS1, PHRF1, ZNF513, CLUH, ZFYVE27, LEMD2, SMG7, ZBTB48, PCGF3, ZNF384, RBM33, UBAP2L, WDR90, DHX34, WDR27, ZNF316
